# BL1804 (MTA1)

Organism: Homo sapiens
Source: Harmonizome dataset NURSA Protein Complexes
Set type: protein complex
Association: protein-protein complex associations by identification of protein in complex recovered using IP-MS
Measurement: protein complex by immuno-precipitation followed by mass spectrometry

Genes (78):
- HSPA5 (heat shock protein family A (Hsp70) member 5)
- PRDX1 (peroxiredoxin 1)
- LMNA (lamin A/C)
- TUBA3E (tubulin alpha 3e)
- XRCC5 (X-ray repair cross complementing 5)
- CHD5 (chromodomain helicase DNA binding protein 5)
- PCBP1 (poly(rC) binding protein 1)
- DDX39A (DExD-box helicase 39A)
- DCAF12L2 (DDB1 and CUL4 associated factor 12 like 2)
- TRPM6 (transient receptor potential cation channel subfamily M member 6)
- DDX3Y (DEAD-box helicase 3 Y-linked)
- KIAA0408 (KIAA0408)
- GAPDH (glyceraldehyde-3-phosphate dehydrogenase)
- RFC4 (replication factor C subunit 4)
- CDC5L (cell division cycle 5 like)
- SAR1A (secretion associated Ras related GTPase 1A)
- EEF1A2 (eukaryotic translation elongation factor 1 alpha 2)
- ACTG1 (actin gamma 1)
- CDC42EP4 (CDC42 effector protein 4)
- MICALL1 (MICAL like 1)
- B3GLCT (beta 3-glucosyltransferase)
- HSPA1B (heat shock protein family A (Hsp70) member 1B)
- TRAPPC9 (trafficking protein particle complex subunit 9)
- TUBB (tubulin beta class I)
- MTA1 (metastasis associated 1)
- TUBB6 (tubulin beta 6 class V)
- NDRG1 (N-myc downstream regulated 1)
- GSE1 (Gse1 coiled-coil protein)
- HSPD1 (heat shock protein family D (Hsp60) member 1)
- DOCK9 (dedicator of cytokinesis 9)
- GATAD2A (GATA zinc finger domain containing 2A)
- XPO4 (exportin 4)
- SDR9C7 (short chain dehydrogenase/reductase family 9C member 7)
- GATAD2B (GATA zinc finger domain containing 2B)
- ZMAT2 (zinc finger matrin-type 2)
- EEF1A1 (eukaryotic translation elongation factor 1 alpha 1)
- MYG1 (MYG1 exonuclease)
- TOP2A (DNA topoisomerase II alpha)
- RUVBL2 (RuvB like AAA ATPase 2)
- AHCTF1 (AT-hook containing transcription factor 1)
- SLC22A6 (solute carrier family 22 member 6)
- KDM1A (lysine demethylase 1A)
- ARPP21 (cAMP regulated phosphoprotein 21)
- HDAC1 (histone deacetylase 1)
- CNOT1 (CCR4-NOT transcription complex subunit 1)
- TJAP1 (tight junction associated protein 1)
- FRY (FRY microtubule binding protein)
- TUBB2A (tubulin beta 2A class IIa)
- MATR3 (matrin 3)
- FRYL (FRY like transcription coactivator)
- HSP90AA1 (heat shock protein 90 alpha family class A member 1)
- PARP1 (poly(ADP-ribose) polymerase 1)
- DDX17 (DEAD-box helicase 17)
- DDX5 (DEAD-box helicase 5)
- MROH1 (maestro heat like repeat family member 1)
- DSP (desmoplakin)
- ARMH4 (armadillo like helical domain containing 4)
- PTBP1 (polypyrimidine tract binding protein 1)
- HSP90AB1 (heat shock protein 90 alpha family class B member 1)
- DIDO1 (death inducer-obliterator 1)
- NUMA1 (nuclear mitotic apparatus protein 1)
- SMARCA5 (SNF2 related chromatin remodeling ATPase 5)
- RCOR1 (REST corepressor 1)
- RAVER2 (ribonucleoprotein, PTB binding 2)
- HMG20B (high mobility group 20B)
- SYN1 (synapsin I)
- CDC73 (cell division cycle 73)
- HSPA2 (heat shock protein family A (Hsp70) member 2)
- PATL1 (PAT1 homolog 1, processing body mRNA decay factor)
- HSPA6 (heat shock protein family A (Hsp70) member 6)
- FNBP4 (formin binding protein 4)
- RANGAP1 (Ran GTPase activating protein 1)
- GTF2I (general transcription factor IIi)
- PCBP2 (poly(rC) binding protein 2)
- FHL2 (four and a half LIM domains 2)
- MTA2 (metastasis associated 1 family member 2)
- TUBB4B (tubulin beta 4B class IVb)
- DRG1 (developmentally regulated GTP binding protein 1)
